Organism: Homo sapiens
Source: UniBind robust binding sites (part 2 of 10)
Method: ChIP-seq peaks with a well-placed motif match, within 1000 bases of a transcription start site; from most of the collection's experiments

Genes with a site, most supported first, continued:
IGLV3-21, ENSG00000211673, ENSG00000211678, ENSG00000215478, SMARCB1, SLC2A11, AP000350.5, LOC124905092, ENSG00000276675, ZNRF3, GAL3ST1, ENSG00000237977, SMTN, MYH9, AL022313.2, CSF2RB, CYTH4, AL022315.1, LGALS2, TMEM184B-AS1, JOSD1, TMA7B, SGSM3, ENSG00000227413, ENSG00000289292,
SREBF2, CENPM, NDUFA6-DT, Z82214.1, LOC730668, ENSG00000231711, GRAMD4, TBC1D22A, AL008720.1, AL671710.1, AL022328.3, HDAC10, CR559946.1, CR559946.2, U62317.2, ENSG00000273272, ENSG00000289947, KLHDC7B, ARL8B, TTLL3, GHRL, RAF1, ENSG00000228242, CAPN7, COL6A4P1,
AC090946.1, KAT2B, RNA5SP128, LINC01811, ZBTB47, ZNF852, ENSG00000252410, SETD2, ENSG00000227398, MIR1226, P4HTM, LOC124909376, USP4, AMT, RNF123, CAMKV, GNAI2, LOC101928965, RNA5SP132, ABHD14B, ACY1, PPM1M, STAB1, ENSG00000280417, AC097015.1,
ERC2-IT1, ENSG00000283511, KCTD6, AC116036.2, SLC25A26, CCDC137P1, PDZRN3-AS1, CGGBP1, ZNF654, LOC128031834, NSUN3, DHFR2, RIOX2, ENSG00000184220, TMEM45A, ALCAM, ENSG00000240766, TMPRSS7, TIGIT, TMEM39A, RABL3, GTF2E1, STXBP5L, AC072026.2, EAF2,
IQCB1, WDR5B, WDR5B-DT, SEC22A, SLC41A3, ZXDC, LINC01471, ACAD9, ACAD9-DT, RPL7P16, ENSG00000214301, ANAPC13, CEP63, ENSG00000288700, STAG1, STAG1-DT, RNF7, GYG1, HPS3, MISO1, ENSG00000240875, LINC00880, CCNL1, GOLIM4, AC069243.1,
LRRC34, LRRIQ4, GPR160, MTHFD2P7, SOX2-OT, MAP6D1, VWA5B2, MIR1224, ALG3, EEF1AKMT4, EEF1AKMT4-ECE2, POLR2H, LOC107986163, TBCCD1, LINC02043, MCF2L2P1, GP5, XXYLT1-AS1, MUC20, AC124944.3, ENSG00000224614, LINC00885, ENSG00000289219, ENSG00000289983, SPON2,
TACC3, TMEM129, NSD2, FAM193A, TNIP2, ENSG00000249673, HTT, RGS12, LRPAP1, STX18-AS1, TBC1D14, TADA2B, CFAP184, CFAP184-OT1, TRMT44, SLC2A9, ENSG00000251638, RBPJ, TLR10, RFC1, ENSG00000205794, N4BP2, RHOH, ENSG00000260519, SNORA26,
LOC124900185, SRD5A3-AS1, ENSG00000205682, UBA6, UBA6-DT, DCK, SEPTIN11, ENSG00000289586, BMP2K, ANTXR2, HNRNPD, ENSG00000272677, PPM1K, PPM1K-DT, HERC5, BMPR1B, STPG2, PPP3CA, PPP3CA-DT, UBE2D3, ENSG00000246560, CXXC4-AS1, SEC24B, SEC24B-AS1, SNHG8,
SNORA24, PDE5A, AFG2A, NUDT6, MFSD8, ABHD18, SLC7A11, ENSG00000288785, INPP4B, RN7SKP235, ANAPC10, LRBA, FBXW7, TMEM154, ENSG00000248571, TRIM2, ENSG00000288637, MSMO1, CDKN2AIP, LINC02363, IRF2, IRF2-DT, CASP3, SLC25A4, LRRC14B,
ENSG00000225138, NDUFS6, MRPL36, LINC02112, ENSG00000279450, ENSG00000250914, C9, PTGER4, ENSG00000289540, OXCT1, ENSG00000248668, AC008875.3, NNT, ENSG00000248092, EMB, PARP8, MAP3K1, GPBP1, ENSG00000289152, ENSG00000248846, AC093523.1, CCNB1, AC010273.2, ARSB, JMY,
LUCAT1, MCTP1, GPR150, AC008840.1, CAST, LNPEP, AC009126.1, RIOK2, AC008883.3, FAM174A, FAM174A-DT, ST8SIA4, ENSG00000289912, SLCO4C1, FBXL17, ENSG00000286503, SRP19, TRIM36, CCDC112, AP3S1, ENSG00000248752, ISOC1, HINT1, CDC42SE2, ACSL6,
ENSG00000197536, ENSG00000283782, PPP2CA, ENSG00000270177, TXNDC15, HNRNPA0, REEP2, ETF1, ENSG00000289155, SNORA74D, DNAJC18, UBE2D2, AC008667.1, ENSG00000254363, DIAPH1, AC005740.4, NR3C1, CSNK1A1, CD74, NDST1, SYNPO, SLC36A1, CYFIP2, ENSG00000253653, RNF145,
AC134043.2, ENSG00000248626, FABP6, SLU7, AC025752.1, UIMC1, B4GALT7, MGAT4B, ENSG00000285865, ENSG00000247049, SLC22A23, LY86, SMIM13, HIVEP1, PHACTR1, ENSG00000229931, RNF144B, ENSG00000289981, H4C2, H4C4, H2AC9P, ENSG00000290009, H3C11, ZNF165, ZSCAN16,
LINC00533, TRIM27, LINC02569, PPP1R18, TUBB, IER3, DDR1, AL662844.3, LTA, ENSG00000289406, NEU1, WHR1, DXO, PPT2, PPT2-EGFL8, LOC100507547, ENSG00000285085, NOTCH4, ENSG00000225463, TAPBP, HMGA1, PACSIN1, KCTD20, PXT1, CDKN1A,
DINOL, CPNE5, PI16, KIF6, CCND3, TAF8, GUCA1A, PTCRA, MEA1, DNPH1, ABCC10, LINC03040, SCIRT, DRC5, AARS2, ENSG00000237530, LRRC1-DT, LRRC1, DST, BEND6, SLC25A6P6, CGAS, SLC17A5, CD109, CD109-AS1,
IRAK1BP1, DOP1A, PGM3, RWDD2A, ZNF292, LOC124901355, PM20D2, PM20D2-AS1, SCML4, SLC60A2, SLC60A2-DT, ENSG00000228624, VNN1, TNFAIP3, ENSG00000237499, PLAGL1, STXBP5, TAB2, ZC3H12D, LRP11, RAET1E-AS1, FBXO5, AL080276.2, SNX9-AS1, MAS1,
SFT2D1, LOC100289495, RPS6KA2, CCR6, ENSG00000227508, PDCD2, AC093627.7, AC147651.3, PRKAR1B, DNAAF5, ADAP1, CYP2W1, GPER1, AMZ1, COXFA4, AC007029.1, TSPAN13, MACC1, GIRGL, CDCA7L, HYCC1, TAX1BP1, TAX1BP1-AS1, JAZF1, ENSG00000234336,
ENSG00000283618, RP9P, CDCA3P1, TRG-AS1, TRGV1, UBE2D4, LINC00957, ENSG00000285596, ENSG00000290758, ENSG00000279853, CCM2, VOPP1, ENSG00000239985, CCT6A3P, TPST1, RABGEF1, AC027644.3, SBDS, LIMK1, EIF4H, AC211433.2, POR, MIR4651, TMEM243, CYP51A1,
CYP51A1-AS1, TMBIM7P, GATAD1, VPS50, ENSG00000231170, ENSG00000284707, BHLHA15, TECPR1, RPS3AP26, ZSCAN25, AC073842.1, PMS2P1, ENSG00000272752, ENSG00000290682, TSC22D4, PCOLCE, MOSPD3, SLC12A9, SLC12A9-AS1, LRWD1, MIR5090, ENSG00000270764, SYPL1, IMMP2L, ST7-AS2,
ING3, POT1, ENSG00000224897, IRF5, TSPAN33, SMKR1, CPA1, LINC-PINT, CHCHD3, RNU6-92P, BPGM, CREB3L2, SVOPL, RNU6-797P, OR9A4, TRBV27, EPHA1, ZNF212, ACTR3C, LRRC61, AC005586.2, ZNF775-AS1, ABCB8, XRCC2, RNF32,
RNF32-DT, NOM1, UBE3C, ESYT2, ENSG00000289473, FAM167A, NEIL2, ENSG00000284724, LONRF1, CHMP7, BNIP3L, TRIM35, MIR4287, PNOC, INTS9, KIF13B, LOC107986935, SNORD13, RAB11FIP1, RN7SL709P, PLEKHA2, AC009630.2, ANK1, IKBKB, ENSG00000254131,
AC064807.3, LYN, ASPH, MIR4470, C8orf44, STAU2, UBE2W, ENSG00000258677, ENSG00000286113, TMEM70, LY96, AC009686.2, TPD52, ZFAND1, ENSG00000258256, CDH17, NDUFAF6, COX6C, AC105328.1, AP000424.2, ENSG00000253669, ENSG00000253320, EIF3H, UTP23, SNTB1,
ENSG00000272502, CYRIB, ENSG00000253720, TMEM71, NDRG1, ENSG00000278454, LY6D, AC083841.2, SACK1H, MAF1, MROH1, MIR7112, ZNF252P-AS1, ZNF252P, PLPP6, RCL1, ERMP1, UHRF2, KDM4C, ZDHHC21, TTC39B, SAXO1, TUBB8P1, MOB3B, ENSG00000285103,
B4GALT1, CYP4F26P, GALT, ENSG00000258728, AL133410.2, SPAG8, TMEM8B, FBXO10, FRMPD1, DCAF10, SLC25A51, FRG1HP, PIP5K1B, NMRK1, PCA3, RPS2P34, LOC124900638, GAS1, SEMA4D, AUH, ANKRD19P, LOC101929748, ENSG00000288271, FGD3, MIR23B,
MIR3074, MIR27B, MIR24-1, AL161729.2, ZNF782, CTSV, TMOD1, HEMGN, ANP32B, AL354726.1, SEC61B, ALG2, AL359710.1, NR4A3, SLC44A1, MIR4668, RGS3, ASTN2, TRIM32, RAB14, DAB2IP, RBM18, MRRF, MIR600, NEK6,
ZBTB43, ANGPTL2, SLC2A8, CDK9, MIR3960, MIR2861, MIR4672, NAIF1, SLC25A25, PTGES2, PTGES2-DT, CIZ1, MIR199B, SET, ENSG00000234705, ZDHHC12, ENSG00000223478, SH3GLB2, CRAT, PTPA, FAM78A, SNORD62A, RAPGEF1, BARHL1, GFI1B,
FAM163B, LOC102723971, SEC16A, C9orf163, SNHG7, SNORA17A, SNORA17B, ENSG00000281808, TMEM141, ENSG00000272896, CCDC183, AJM1, PHPT1, NPDC1, TMEM210, TOR4A, ENTPD8, ZMYND19, ARRDC1, ENSG00000283411, EHMT1, GTPBP6, TBL1X, ENSG00000288817, BCOR,
MED14, ENSG00000234636, JADE3, UBA1, USP11, HDAC6, PLP2, ENSG00000289923, TSC22D3, ZBTB33, CD99L2, ZNF185, PLXNB3, SSR4, HCFC1-AS1, GAB3, LINC01409, ENSG00000291215, ENSG00000283040, C1orf159, TNFRSF4, SCNN1D, MIR6726, TAS1R3, ATAD3A,
SKI, MORN1, RER1, PEX10, AL139246.1, AL139246.4, ARHGEF16, MEGF6, GFOD3P, C1orf174, LINC01134, ENSG00000289893, AL031848.2, HES2, THAP3, AL591163.1, LOC124900452, ENSG00000270282, PIK3CD-AS1, PIK3CD-AS2, CTNNBIP1, PGAM1P11, PGD, SRM, MTOR-AS1,
FBXO6, KIAA2013, TNFRSF8, ENSG00000224321, SPEN, CPLANE2, FBXO42, BX284668.6, ENSG00000290122, CROCC, KLHDC7A, ALDH4A1, RNF186-AS1, OTUD3, MUL1, DDOST, ECE1-AS1, ENSG00000186543, RAP1GAP, AL109936.2, TCEA3, E2F2, GALE, MYOM3, ENSG00000230703,
GRHL3, MIR4425, STMN1, MIR3917, PDIK1L, UBXN11, CD52, DHDDS, RPS6KA1, NR0B2, WDTC1, MAP3K6, ENSG00000231207, CHMP1AP1, FAM76A, AL020997.5, XKR8, AL512288.1, TAF12, LAPTM5, RN7SL371P, PTP4A2, LOC128031832, MARCKSL1, AL109945.1,
NHSL3, TRIM62, AL513327.3, RN7SKP16, DLGAP3, ZMYM4, NCDN, KIAA0319L, CLSPN, STK40, RNU4-27P, ENSG00000214141, AL354702.2, MYCL-AS1, SMAP2, NFYC, ENSG00000288955, ATP6V0CP4, HYI, HYI-AS1, ENSG00000224751, ARTN, ATP6V0B, ENSG00000285649, MUTYH,
TESK2, ENSG00000288208, NASP, ENSG00000289407, TMEM69, ENSG00000232022, ENSG00000291138, CDKN2C, ENSG00000290102, MIR4421, MIR6500, LINC01562, RNF11, MIR761, TXNDC12, BTF3L4, AL513218.2, CC2D1B, SCP2, LRP8, ENSG00000225675, GLIS1, YIPF1, LRRC40, SRSF11,
ZZZ3, MIGA1, RNA5SP21, SSX2IP, SYDE2, HS2ST1, LOC100421468, LOC100421465, LMO4, DIPK1A, TMED5, CCDC18, DR1, ENSG00000223745, ENSG00000224093, CDC14A, ENSG00000226822, SLC25A24, ENSG00000280186, TAF13, AMPD2, TMIGD3, DDX20, MOV10, RHOC,
PPM1J, ENSG00000261595, HIPK1-AS1, CD101-AS1, TTF2, ENSG00000226755, WDR3, GDAP2, RNVU1-4, AC244453.2, PEX11B, LIX1L-AS1, CHD1L, RNVU1-22, MINDY1, CDC42SE1, MLLT11, TIPE2, ZNF687, ZNF687-AS1, TUFT1, AL365436.2, THEM5, S100A10, LCEP4,
PGLYRP4, ENSG00000238279, MIR8083, SLC39A1, CREB3L4, AL358472.3, TPM3, IL6R-AS1, PMVK, AL451085.1, MUC1, GBA1, BGLAP, CCT3, TTC24, AL138899.1, OR10T2, FCER1A, CFAP45, RPL27AP2, PIGM, NIT1, ENSG00000290115, AL831711.1, FCGR2A,
FCRLA, NUF2, LOC127814295, MGST3, POGK, POU2F1, AL359962.3, SFT2D2, BLZF1, NME7, FMO1, MIR199A2, ENSG00000230630, PRDX6-AS1, RC3H1, RC3H1-DT, RABGAP1L-DT, ENSG00000260990, COP1, ENSG00000236021, AL137796.1, TOR3A, TSEN15, LOC124904478, ZNF281,
AC104461.1, INAVA, TMEM9, TNNI1, PHLDA3, PTPRVP, KLHL12, TMEM183A, NPM1P40, BTG2, REN, PIK3C2B, ENSG00000236779, LOC124904585, ENSG00000225063, ENSG00000235363, CR2, CD46, TRAF3IP3, C1orf74, AL034351.3, RCOR3, RD3, AC105275.1, SLC30A1,
AC092803.1, AC092803.4, ATF3, ENSG00000226036, BPNT1, ENSG00000218283, DUSP10, CAPN2, NVL, CNIH3, CNIH3-AS2, SRP9, LINC01703, ACBD3, MIXL1, CTSBP1, ENSG00000230005, MIR5008, GJC2, ABCB10, ENSG00000229367, ENSG00000213028, ENSG00000229228, LOC124900421, AL732292.2,
AL359921.2, PLD5, ENSG00000235021, ZNF496, GCSAML, ZNF672, AL392083.1, ADARB2-AS1, PITRM1, ENSG00000270427, IL15RA, PFKFB3, PFKFB3-AS1, LOC105376387, USP6NL-AS1, PROSER2, CAMK1D, AL139405.1, CDNF, HSPA14, MSANTD7, PIP4K2A, OTUD1, AL512603.2, AL160291.1,
MPP7, ENSG00000271220, RN7SL241P, LOC105376479, AL392046.1, ZNF25, ZNF25-DT, DEPP1, ALOX5, ENSG00000254929, WDFY4, FAM170B, CISD1, SIRT1, HNRNPH3, PBLD, RUFY2, TACR2, TYSND1, ENSG00000230661, LINC02622, MIR7152, SPOCK2, SNX19P4, DNAJC9,
DNAJC9-AS1, ANXA7, ENSG00000279689, LRMDA, AC010163.3, AL133481.3, TSPAN14, STAMBPL1, LIPA, IFIT3, PCGF5, KIF11, CYP26A1, AL358613.2, FRA10AC1, SORBS1, ENTPD1-AS1, DNTT, SLIT1, RRP12, PGAM1, MMS19, ANKRD2, GOLGA7B, GOLGA7B-DT,
R3HCC1L, PYROXD2, GOT1, GOT1-DT, COX15, CUTC, ENSG00000285932, DNMBP, HIF1AN, SFXN3, FGF8, FBXL15, C10orf95-AS1, C10orf95, SLC68A1, CALHM2, ENSG00000234699, AL121929.1, SH3PXD2A-AS1, SFR1, MIR609, GSTO2, ITPRIP, CFAP58, DUSP5,
CCDC186, MIR2110, ABLIM1, LINC00867, CACUL1, NACAP2, PLEKHA1, OAT, FAM53B-AS1, INSYN2A, ENSG00000283141, DPYSL4, AL451069.2, AL592071.1, ZNF511, ZNF511-PRAP1, AL360181.1, FUOM, AC069287.2, IFITM2, ENSG00000288681, IFITM1, AC136475.2, RN7SL838P, RASSF7,
LMNTD2, IRF7, TMEM80, EPS8L2, POLR2L, KRTAP5-2, KRTAP5-6, TNNI2, IGF2, INS, INS-IGF2, CD81-AS1, KCNQ1, SLC67A1-AS, CARS1, AC108448.3, TRPC2, ENSG00000270435, APBB1, TAF10, COX6CP5, EIF3F, STK33, TRIM66, RPL27A,
MIR5691, AC079296.2, PIK3C2A, NUCB2, SERGEF, SAA1, RNA5SP334, SVIP, AC006299.1, LGR4, LGR4-AS1, HIPK3, RAG1, C11orf96, CD82, TSPAN18, LARGE2, PHF21A, ENSG00000254780, RTN4RL2, TIMM10, CLP1, FAM111B, ENSG00000289635, ENSG00000254799,
STX3, OOSP3, MS4A6A, MS4A4A, MS4A7, MS4A14, PRPF19, ENSG00000257052, TMEM109, TMEM109-DT, TMEM132A, ENSG00000256196, PGA5, VWCE, CYB561A3, BEST1, EEF1G, SLC3A2, CHRM1, LGALS12, ATL3, FKBP2, LOC114841035, PRDX5, LOC102723878,
AP005273.2, ENSG00000289058, MAP4K2, ARL2, ARL2-SNX15, ZNHIT2, AP003068.3, ENSG00000278952, CAPN1, CAPN1-AS1, NEAT1, ENSG00000278144, ENSG00000290057, ENSG00000289259, LTBP3, RELA, RELA-DT, PACS1, ENSG00000245156, YIF1A, SLC29A2, BRD9P1, CCS, CCDC87, SSH3,
AP003419.2, RPS6KB2, PTPRCAP, CORO1B, CDK2AP2, ENSG00000289343, ACY3, UNC93B5, ENSG00000254610, ENSG00000290995, UNC93B1, C11orf24, LOC105369363, IGHMBP2, MRPL21, ENSG00000287725, ENSG00000260877, LTO1, CTTN, ENSG00000246889, KRTAP5-7, KRTAP5-8, IL18BP, ATG16L2, P2RY2,
LOC124902709, ENSG00000256347, DNAJB13, AP001922.6, DGAT2, DGAT2-DT, AP001922.3, AP002340.1, AP000785.1, MYO7A, LINC02728, RPL7AP54, DLG2, LOC124902727, ENSG00000261645, PANX1, FAM76B, CEP126, BIRC3, DYNC2H1, AASDHPPT, KBTBD3, AP002433.1, FDX1, DLAT,
LOC101928940, REXO2, BUD13, BUD13-DT, PAFAH1B2, ENSG00000254678, SIDT2, FXYD6-AS1, JAML, TMEM25, TTC36-AS1, SORL1, HSPA8, GRAMD1B, CHEK1, ENSG00000288907, AP000842.1, RPUSD4, SIRAL1, ENSG00000289093, PRDM10-DT, ZBTB44-DT, ENSG00000237612, LINC02731, FBXL14,
LRTM2, AC005342.2, AC005293.1, LOC124902860, AC005912.2, ENSG00000236908, ENSG00000242444, SCNN1A, VAMP1, GNB3, CDCA3, LRRC23, U47924.1, C1RL-AS1, AC018653.1, RPS20P28, POU5F1P3, RIMKLB, GABARAPL1, KLRC4, ENSG00000255819, ENSG00000290048, DDX47, GPRC5D-AS1, DERA,
LDHB, ENSG00000285854, ST8SIA1, LINC02955, AC019209.1, ITPR2, MED21, PPFIBP1, FAR2-AS1, SINHCAF, DENND5B, DENND5B-AS1, BICD1, BICD1-AS1, ENSG00000257718, KIF21A, PCED1B-AS1, AC121338.2, ASB8, RND1, PRPF40B, FMNL3, TMBIM6, ATG101, KRT76,
KRT3, ENSG00000241146, KRT8, TARBP2, AC023509.3, HOXC4, ENSG00000273046, RN7SL744P, ENSG00000258086, TESPA1, BLOC1S1, ENSG00000258311, SPRYD4, BAZ2A, PTGES3, NEMP1, R3HDM2, GLI1, AVIL, ENSG00000257953, CTDSP2, ATP23, SLC16A7, PPM1H, KICS2,
ENSG00000243024, TBC1D30, SLC35E3, YEATS4, RAB3IP, RAB3IP-DT, FAABTP, TBC1D15, ZDHHC17, METTL25, CCDC59, GALNT4, ATP2B1, ATP2B1-AS1, MRPL2P1, RNU6-148P, LINC02391, ENSG00000205056, PLEKHG7, RN7SL630P, TMCC3, ENSG00000225185, RN7SL176P, ACTR6, IGF1,
C12orf42, NT5DC3, ENSG00000257327, HCFC2, NFYB, ENSG00000279176, ENSG00000257611, POLR3B, PRDM4, ASCL4, ENSG00000257951, CMKLR1, FICD, LINC01498, ENSG00000256262, ACACB, ENSG00000280426, ATP2A2, ENSG00000289311, PHETA1, LINC02356, TRAFD1, MIR7106, PLBD2, FBXW8,
SUDS3, PRKAB1, PRKAB1-AS1, RAB35, RAB35-AS1, RNU4-1, COX6A1, ENSG00000111780, ENSG00000286493, ANAPC5, LINC02985, DIABLO, VPS33A, ENSG00000256861, CLIP1, HCAR1, ENSG00000280138, PITPNM2, PITPNM2-AS1, SNRNP35, DDX55, CCDC92, ZNF664, ENSG00000274874, ENSG00000178882,
ENSG00000279527, ENSG00000278973, ENSG00000280444, ENSG00000279976, AC073862.1, ENSG00000280319, PUS1, ENSG00000255992, AC137590.2, ENSG00000280311, RNA5SP379, AL512652.1, ENSG00000236953, SACS, SACS-AS1, PARP4, MTMR6, FLT3, ENSG00000235115, SLC46A3, LINC00426, ALOX5AP, HSPH1, FRY, BRCA2,
ZAR1L, STARD13, NBEA, RFXAP, UFM1, LINC00571, LOC124903255, AZU1P1, LOC105370185, RN7SL288P, LCP1, RUBCNL, CAB39L, AL158195.1, VPS36, ENSG00000225249, TBC1D4, UCHL3, ENSG00000261553, LMO7, AC000403.1, FBXL3, MYCBP2-AS1, AC001226.1, SLAIN1,
MIR3665, SLITRK5, MIR4500HG, ENSG00000289878, FARP1, ENSG00000224418, GAPDHP22, TMTC4, ENSG00000289594, ANKRD10, ARHGEF7, GRTP1, TTC5, AL356019.1, NDRG2, TRAV8-2, TRDV1, TRAJ50, TRAJ49, ENSG00000273618, FITM1, AL136295.2, GZMB, HECTD1, HEATR5A,
HEATR5A-DT, GPR33, SNX6, PRORP, AL133304.3, ENSG00000259121, TRAPPC6B, KLHL28, TOGARAM1, ARF6, L2HGDH, DMAC2L, SAV1, ENSG00000289866, ENSG00000258537, DDHD1, DDHD1-DT, AL365295.1, KTN1, KTN1-AS1, NAA30, ACTR10, PSMA3, TOMM20L, ENSG00000258658,
TIMM9, KIAA0586, DHRS7, SYNE2, ZBTB25, ZBTB1, PLEKHG3, AL355076.2, ENSG00000276116, TTC9, TTC9-DT, ENSG00000259115, DCAF4, LINC02274, ALDH6A1, NPC2, ISCA2, AF111169.2, LINC02288, SNW1, SLIRP-OT1, TSHR, ENSG00000205579, KCNK13, ENSG00000275198,
LINC00642, DGLUCY, CCDC88C, RIN3, ENSG00000258595, COX8C, DDX24, ENSG00000258805, SYNE3-AS1, SNHG10, GLRX5, ENSG00000275033, LOC124903372, ENSG00000259084, CCDC85C, AL160313.1, CYP46A1, MIR151B, DEGS2, ENSG00000258620, RN7SKP92, ENSG00000225746, ENSG00000258404, CINP, TECPR2,
AL049840.5, PPP1R13B, PPP1R13B-DT, KIF26A, RNU6-684P, BX927359.1, MIR4710, INF2, CDCA4, MIR6765, MTA1, MTA1-DT, IGHV1-3, IGHV3-6, IGHV4-30-2, IGHVII-49-1, IGHVII-53-1, IGHV4-61, IGHV3-71, NIPA1, ENSG00000274471, LOC102723564, LINC02248, APBA2, RN7SL82P,
KATNBL1, EMC4, LPCAT4, ZNF770, RASGRP1, LOC105370777, ENSG00000259580, INAFM2, AC013356.4, RAD51, RAD51-AS1, DLL4, OIP5, NUSAP1, NDUFAF1, MAPKBP1, TTBK2, TUBGCP4, ZSCAN29, MAP1A, GOLM2, ENSG00000289277, AC051619.7, GATM, CEP152,
ENSG00000259700, SPPL2A, DMXL2, AC023906.2, ENSG00000259709, LINC01413, RPS13P7, RPL7AP75, ANXA2, ICE2, ENSG00000259466, TPM1, ENSG00000259498, RPS27L, USP3, FBXL22, AC100830.2, AC100830.3, AC103691.2, SPG21, AC013553.3, LINC02205, NR2E3, ADPGK, ADPGK-AS1,
NPTN-IT1, AC023300.1, SEMA7A, CLK3, CYP1A1, COX5A, AC105020.6, RN7SL319P, ISL2, SCAPER, ENSG00000290664, ADAMTS7P3, LOC100420205, AC103858.1, LOC105370921, SNHG21, AC105339.6, ENSG00000259416, MIR6766, RHCG, ANPEP, AP3S2, SEMA4B, GDPGP1, CIB1,
ENSG00000284626, ENSG00000270322, AC091167.5, ZNF774, BLM, CRTC3-AS1, MAN2A2, RCCD1, ENSG00000258384, CRAT37, RPL26P5, LYSMD4, AC019254.2, AC019254.1, LINC02348, ENSG00000289028, RN7SL209P, DDX11L10, Z69720.1, MIR5587, MCRIP2, WDR24, Z92544.2, FBXL16, ENSG00000279255,
METRN, UNKL, PERCC1, ENSG00000279930, MSRB1, SNORA10, SNORA64, ENSG00000255198, SNORA78, MIR4516, BRICD5, TBC1D24, MIR3178, FLYWCH1-AS1, LOC100128770, ZNF213, ZNF263, SLX4, AC006111.2, TRAP1, GLIS2-AS1, PAM16, CORO7-PAM16, CORO7, HMOX2,
NMRAL1, ENSG00000261442, SEC14L5, AC138420.1, ENSG00000263179, ZC3H7A, RSL1D1, ENSG00000263307, ERCC4, KIAA2013P1, AF001548.1, AC009152.6, COQ7, COQ7-DT, ENSG00000291073, ENSG00000258186, EEF2K, NDUFAB1, PALB2, DCTN5, AC133552.5, XPO6, APOBR, ATP2A1, ATP2A1-AS1,
LAT, SLC7A5P1, ENSG00000288632, QPRT, MAZ, AC009133.2, ENSG00000280607, ZNF764, PRR14, RNF40, CFAP119, SETD1A, AC135048.3, STX4, BCKDK, KAT8, AC135050.5, ARMC5, AC074050.2, CLUHP3, ENSG00000260782, ENSG00000261725, GPT2, LOC105371240, ZNF423,
MT1F, ENSG00000260828, MMP15, TK2, AC010542.4, CMTM3, AC018557.3, PDP2, B3GNT9, NOL3, ENSG00000262691, RIPOR1, CENPT, ENSG00000263126, NRN1L, CTRL, ENSG00000261864, AC020978.1, SMPD3, NIP7, COG8, ENSG00000291265, EXOSC6, FCSK, VAC14,
AC009097.3, AP1G1, ATXN1L, ZNF821, AC009127.1, PSMD7-DT, AC099508.1, LINC02131, WWOX, ATMIN, ENSG00000279476, MLYCD, OSGIN1, MBTPS1, ENSG00000260018, MEAK7, AC092275.1, GSE1-AS1, IRF8, MIR6775, BANP, ZFPM1-AS1, SNAI3, PABPN1L, CBFA2T3,
AC135782.3, ANKRD11, AC092120.1, ENSG00000197912, SPATA2L, VPS9D1-AS1, ZNF276, SPIRE2, TUBB3, ABR, ENSG00000279040, METTL16, SPAG7, AC004771.4, NLRP1, MIR497, MIR195, DLG4, GABARAP, ENSG00000279641, AC003688.2, GPS2, ACAP1, PLSCR3, TNFSF12,
TNFSF12-TNFSF13, CD68, SOX15, SHBG, WRAP53, DNAH2, NAA38, ALOXE3, MIR4521, BORCS6, RANGRF, MYH10, STX8, PIRT, ENSG00000284876, ELAC2, AC005224.1, ENSG00000230647, CENPV, SMCR5, MIEF2, MIR6778, LGALS9C, ENSG00000154874, ENSG00000291090,
ENSG00000227078, LOC105371574, RPL17P43, SLC47A1, CCDC144CP, ENSG00000226096, ENSG00000266009, USP22, UNC119, FAM222B, ERAL1, ENSG00000263781, EFCAB5, ENSG00000266120, CPD, AC011840.4, TBC1D29P, RNF135, AC138207.4, EVI2A, ENSG00000266718, SPACA3, AC024614.2, ENSG00000264174, RFFL,
CCL3-AS1, GGNBP2, ENSG00000265460, ENSG00000214546, GRB7, LRRC3C, AC090844.2, GSDMA, THRA, RARA, KRTAP2-1, KRTAP2-5P, KRTAP4-7, KRTAP4-8, KRTAP4-9, KRTAP4-11, KRTAP4-12, KRTAP4-6, KRTAP4-5, KRTAP9-1, ENSG00000248807, KRTAP9-2, KRTAP9-8, KRTAP9-4, KRTAP9-9,
KRTAP9-7, KRT31, KRT15, P3H4, TUBG2, RAMP2, AOC3, ETV4, TMEM101, LOC124904152, AC003043.1, KIF18B, ENSG00000267334, NMT1, ENSG00000289024, HEXIM1, AC142472.1, HEXIM2-AS2, MAP3K14, SP2, ENSG00000264920, ENSG00000263798, COPZ2, MIR152, TTLL6,
ATP5MC1, NXPH3, KAT7, XYLT2, AC021491.3, ABCC3, WFIKKN2, SCPEP1, RNF126P1, ENSG00000264914, VEZF1, ENSG00000280233, LPO, TSPOAP1-AS1, MIR142HG, MTMR4, ENSG00000289147, SEPTIN4, TRIM37, LOC124904039, YPEL2, CLTC, AC091271.1, HEATR6, ENSG00000267416,
AC025048.1, CYB561, LIMD2, SMARCD2, PRR29, PRR29-AS1, TEX2, DDX5, CEP95, ENSG00000291117, CEP112, AC005332.5, PRO1804, MAP2K6, ENSG00000267653, ENSG00000265469, BTBD17, GPRC5C, CD300H, ARMC7, MIF4GD, MIF4GD-DT, GRB2, MIR3678, MIR6785,
UNK, MIR4738, ZACN, JMJD6, METTL23, LOC105371899, ENSG00000280122, SEPTIN9-DT, TMC6, IL40, SYNGR2, ENSG00000267432, SCAT1, ENSG00000289922, CEP295NL, AC100788.1, C1QTNF1-AS1, AC021534.1, RBFOX3, AC100791.2, LINC01978, NPTX1, LOC400627, BAIAP2, LMTK1,
PVALEF, ENSG00000260005, TEPSIN, FSCN2, SLC25A10, AC145207.2, MAFG, AC145207.1, AC129510.1, MIR6787, AC132872.1, LINC01970, CLUL1, TYMS, ENSG00000176912, AP001178.1, LPIN2, MYL12A, AP005329.3, TWSG1, TWSG1-DT, AP001033.3, GNAL, ENSG00000267239, AP005131.2,
ANKRD20A5P, MIR4741, CABLES1, RMC1, NPC1, AC090506.1, GAREM1, LOC112268208, ENSG00000267583, SLC14A1, ARK2C, MYO5B, AC090246.1, MBD1, CXXC1, MEX3C, AC027584.1, LINC01416, ATP8B1, NEDD4L, SEC11C, CNDP2, ENSG00000280205, MBP, AC100863.1,
ATP9B, CTDP1, CTDP1-DT, AC068473.5, KCNG2, HSBP1L1, FGF22, FSTL3, PRTN3, ELANE, POLR2E, REEP6, MBD3, ATP8B3, ABHD17A, SCAMP4, MKNK2, IZUMO4, MOB3A, DOT1L-AS1, LINGO3, SPPL2B, LSM7, GADD45B, AC006538.1,
ZNF554, ZNF556, TLE2, KF456478.1, RPL35P10, S1PR4, ENSG00000289471, NFIC, TJP3, MATK, ZBTB7A, ENSG00000267980, SH3GL1, TIPE1, LOC105372253, RPL36, HSD11B1L, MICOS13, RANBP3, RANBP3-DT, CRB3, TUBB4A, TRIP10, SH2D3A, ZNF557,
MBD3L3, PNPLA6, ENSG00000269153, AC022146.2, S1PR2, AC011511.3, RAVER1, AC114271.1, PDE4A, CDKN2D, LSM2P1, YIPF2, TIMM29, MIR6886, KANK2, ENSG00000267174, ZNF700, ENSG00000267179, ZNF799, ENSG00000268744, TNPO2, RNASEH2A, DNASE2, AC020934.2, DAND5,
NACC1, ENSG00000267598, MIR1199, ADGRE5, OR10H1, ENSG00000290070, AC008764.5, OCEL1, GTPBP3, BST2, BISPR, ENSG00000279300, MAP1S, IFI30, IQCN, ISYNA1, HOMER3, SLC25A42, GATAD2A, ZNF253, LINC00662, LINC02987, AC093074.1, URI1, ZNF507,
CEP89, LINC02965, GRAMD1A, LOC124904701, MIR6887, LSR, AC002128.1, USF2, ENSG00000288731, ENSG00000289246, TYMSP2, LIN37, LRFN3, ZNF566, ZNF566-AS1, ZNF567, ENSG00000225975, ZNF573, RN7SL663P, AC005625.1, PSMD8, MAP4K1, AC011455.1, SARS2, GMFG,
SAMD4B, AC011445.2, PAF1, MED29, ZFP36, SELENOV, SERTAD1, AC010271.2, SERTAD3, SERTAD3-AS1, HNRNPUL1, EXOSC5, BCKDHA, CD79A, POU2F2, ENSG00000254887, MIR4323, CIC, PRR19, PAFAH1B3, ENSG00000213904, ZNF575, SRRM5, PLAUR, LYPD5,
ZNF180, CKM, RTN2, ENSG00000269148, PPP5D1P, AC093503.2, AC008635.1, AC011466.1, CARD8, LMTK3, DBP, BCAT2, PPFIA3, CD37, KASH5, LOC101928295, BCL2L12, IRF3, AC011495.3, ENSG00000269352, MIR4750, IL4I1, NUP62, VRK3, NR1H2,
ENSG00000142539, SPIB, KLK1, LOC105372441, KLK15, ENSG00000267990, CLDND2, ENSG00000269403, ENSG00000268267, MYADM, CNOT3, ENSG00000275210, LILRA2, LILRB4, ENSG00000225370, RDH13, EPS8L1, AC010327.5, MIR6802, HSPBP1, TMEM238, U2AF2, EPN1, NLRP11, ZNF805,
RPS5, RNF225, SLC27A5, AC012313.9, MZF1, TMEM18, COLEC11, AC007463.1, LPIN1, KCNS3, RDH14, LINC01376, MIR4757, LINC00954, APOB, TP53I3, ASXL2, EIF2B4, SNX17, MRPL33, GALNT14, RNA5SP90, SPAST, ATL2, PREPL,
CAMKMT, LOC124907760, RPL36AP14, CRIPT, PIGF, MSH6, RTN4, RNA5SP94, PUS10, PEX13, XPO1, EHBP1, AC009501.3, LINC01805, LINC02245, SPRED2, ENSG00000237979, PNO1, DNAAF10, ENSG00000203395, LINC01888, C2orf42, TIMCC, LOC105374796, ENSG00000289327,
ENSG00000279201, AC005041.4, AC110614.1, ENSG00000232504, POLR1A, PTCD3, ENSG00000233999, MIR4435-1, IGKJ3, IGKJ2, IGKJ1, ENSG00000240040, ENSG00000290104, IGKV3-7, IGKV3-11, RN7SL575P, ZNF892, ENSG00000289370, ARID5A, ANKRD36B, ACTR1B, VWA3B, AFF3, PDCL3, PRCPP1,
IL18R1, MIR4435-2, AC017002.6, DDX18, ENSG00000236255, C2orf76, DBI, PTPN4, RNU6-675P, NIFKP9, AC068282.2, PROC, MYO7B, SFT2D3, POLR2D, ENSG00000289374, VMA22, IMP4, MGAT5, ENSG00000230037, ARHGAP15, KIF5C, LINC01931, LY75, LY75-CD302,
IFIH1, AC009495.2, PHOSPHO2, CFAP210, ENSG00000213160, ERICH2, ENSG00000234350, GAD1, AC007405.2, DCAF17, METTL8, ITGA6, OLA1, DNAJC10, ANKAR, OSGEPL1, OSGEPL1-AS1, HIBCH, MFSD6, GLS, AC114760.2, GTF3C3, ANKRD44, ENSG00000230482, CLK1,
STRADB, TRAK2, TMEM237, AC007279.2, SNORD11B, NBEAL1, CMKLR2, AC008269.1, PTH2R, AC007557.3, MIR6809, GPBAR1, TMBIM1, CTDSP1, RNF25, STK36, ABCB6, MIR153-1, DNPEP, SPEG, CT75, ACSL3, AP1S3, CUL3, ENSG00000289157,
GPR55, AC012507.3, AC017104.1, TEX44, AC104634.2, PTMA, ENSG00000277986, NPPC, AC097713.1, UBE2F-SCLY, ESPNL, KLHL30, ENSG00000286307, UICLM, HDLBP, SEPTIN2, ENSG00000224232, MIR3133, LOC124905349, LINC03100, ENSG00000291147, FAM110A, AL110114.1, PSMF1, SDCBP2,
NSFL1C, ENSG00000234282, TMEM239, LZTS3, SMOX, PRNP, AL121890.4, SNAP25-AS1, MKKS, KIF16B, DSTN, SNX5, MGME1, DZANK1, LINC00652, LCDR, THBD, GZF1, NAPB, CST3, ENTPD6, FRG1BP, HCK, ASXL1, ITCH,
ENSG00000289720, TP53INP2, EDEM2, ENSG00000261582, FER1L4, RBM39, ENSG00000289872, RNU4-40P, SCAND1, TGIF2, TGIF2-RAB5IF, SAMHD1, RPL7AP14, VSTM2L, AL391095.3, ENSG00000235408, SLC32A1, ACTR5, PPP1R16B, RN7SL116P, L3MBTL1, FITM2, TTPAL, ENSG00000233352, PIGT,
ACOT8, ZSWIM3, CTSA, PLTP, PCIF1, AL133520.1, ENSG00000215448, SNAP23P1, SNAI1, LINC01270, PTPN1, RIPOR3, NFATC2, ENSG00000199218, ENSG00000236352, PRELID3B, ENSG00000228340, AL499627.1, OGFR-AS1, ENSG00000233838, YTHDF1, BIRC7, COL20A1, AL121829.2, GMEB2,
DNAJC5, MIR647, ZNF512B, MIR155, LINC00515, APP, APP-DT, SCAF4, MIS18A, ENSG00000238220, SYNJ1, PAXBP1-AS1, RCAN1, HLCS, AP001432.1, DYRK1A, AP001437.1, AP001437.2, MX2, SLC37A1, AATBC, ENSG00000289546, TRAPPC10, AP001062.3, LOC124905069,
ENSG00000274225, ENSG00000236382, SLX9, LINC01547, LINC00163, SLC19A1, COL6A2, C21orf58, LOC128092249, PRMT2, ENSG00000203416, BID, MICAL3, USP18, ENSG00000287146, TBX1, MIR1286, USP41P, ZNF74, THAP7-AS1, ENSG00000284130, P2RX6, SLC7A4, ENSG00000291240, LOC107985532,
IGLV4-69, IGLVIV-53, VPREB1, IGLV1-51, IGLV5-48, IGLVVII-41-1, IGLV3-25, IGLV3-19, ENSG00000278667, IGLV3-16, ENSG00000231392, IGLV3-10, ENSG00000226420, LOC124905170, LOC124900476, CHCHD10, MMP11, BCRP3, ASPHD2, HPS4, SRRD, ENSG00000226912, MIAT, GAS2L1, AP1B1,
NIPSNAP1, CABP7, CABP7-DT, LIF, LIF-AS2, OSM, CASTOR1, AC005005.3, INPP5J, PATZ1, DRG1, EIF4ENIF1, Z82244.1, ENSG00000288777, MB, RBFOX2, FOXRED2, EIF3D, ENSG00000201078, ENSG00000231467, ENSG00000235237, MFNG, GGA1, ANKRD54, EIF3L,
PICK1, AL031587.2, PLA2G6, TPTEP2-CSNK1E, ENSG00000291015, ENSG00000286144, KCNJ4, CBY1, FAM227A, AL021707.3, AL021707.5, NPTXR, APOBEC3F, ENSG00000279833, TNRC6B, RBX1, RANGAP1, ZC3H7B, CSDC2, LOC105373044, SNU13, C22orf46P, LINC01315, POLDIP3, Z93241.1,
RNU12, A4GALT, BIK, TTLL12, PARVB, Z85994.1, RPS10P31, WNT7B, TRMU, BX284656.1, BX284656.2, Z82249.1, ENSG00000226954, MLC1, PPP6R2, ADM2, TYMP, SYCE3, BHLHE40-AS1, AC034187.1, MTMR14, CAMK1, ATP2B2, SNORA7A, AC093496.1,
RFTN1, TOP2B, NGLY1, NEK10, AC099535.2, ENSG00000230807, GPD1L, DLEC1, ACAA1, SCN5A, GORASP1, TTC21A, ENSG00000284669, AC092053.6, SLC25A38, AC104850.2, ENSG00000223797, CTNNB1, SS18L2, SEC22C, ENSG00000289558, CCDC13, LZTFL1, FYCO1, ENSG00000288717,
ENSG00000288703, KIF9, KLHL18, DHX30, CAMP, ZNF589, NME6, ENSG00000289043, PLXNB1, TREX1, SHISA5, UQCRC1, SLC26A6, NCKIPSD, WDR6, MIR425, MIR191, QRICH1, ENSG00000290315, BSN, BSN-DT, MIR5193, RBM6, SEMA3F, SEMA3B,
ENSG00000232352, HYAL3, NAA80, HEMK1, MAPKAPK3, PARP3, ABHD14A-ACY1, ABHD14A, ENSG00000173366, GLYCTK, PPP2R5CP, GLT8D1, SPCS1, MIR8064, SFMBT1, ARHGEF3, DNASE1L3, EOGT, ENSG00000244513, LINC02050, GBE1, ENSG00000244153, TBC1D23, NXPE3, NFKBIZ,
LINC01990, MYH15, PLCXD2, ENSG00000289134, PARLP1, GSK3B-DT, CD86, ENSG00000242531, SLC49A4, MYLK, 7SK, UROC1, RNA5SP139, CFAP92, CNBP, LOC105374101, AC130888.1, EPHB1, MSL2, ENSG00000239207, PXYLP1, ENSG00000241526, ENSG00000285558, ENSG00000279147, DIPK2A

Transcription factor: TCF4 (transcription factor 4)
